# mitochondrial inner membrane

Organism: Candida dubliniensis CD36
Source: Gene Ontology annotations
Aspect: cellular component
Evidence codes: IEA electronic annotation

The inner, i.e. lumen-facing, lipid bilayer of the mitochondrial envelope. It is highly folded to form cristae.

Genes annotated directly: located in, IEA (8):
CD36_18210 CD36_20650 CD36_34200 CD36_35300 CD36_35410 CD36_43490 PRP13 RIP1

Further genes annotated to more specific terms (2):
- CD36_11050 (uncharacterized protein)
- CD36_33000 (uncharacterized protein)

Identifier: GO:0005743
Synonyms: inner mitochondrial membrane; inner mitochondrion membrane; mitochondrion inner membrane
Parent terms: is a organelle inner membrane; is a mitochondrial membrane
Child terms with annotated genes: mitochondrial crista junction (1); inner mitochondrial membrane protein complex (2)
